Organism: Drosophila melanogaster
Source: Gene Ontology annotations
Aspect: molecular function
Evidence codes: IBA biological aspect of ancestor; IDA direct assay; IEA electronic annotation; ISS sequence or structural similarity

Genes annotated directly (6):
- Ada: enables, IBA
- Adgf-A: enables, IDA PMID:11904370; IEA; IBA
- Adgf-A2: enables, IEA; IBA; ISS PMID:11904370
- Adgf-B: enables, IEA; IBA; ISS PMID:11904370
- Adgf-C: enables, IEA; IBA; ISS PMID:11904370
- Adgf-D: enables, IDA PMID:11904370; IEA; IBA

Genes annotated directly: enables, IEA (4):
- Adar
- Adat1
- Adgf-E
- AMPdeam

Shown not to apply (1):
- Adgf-E : enables, IDA PMID:11904370

Further genes annotated to more specific terms (1):
CG5292

GO term: adenosine deaminase activity
Catalysis of the reaction: adenosine + H2O = inosine + NH4+.
Identifier: GO:0004000
Synonyms: adenosine deaminase reaction
Parent terms: is a hydrolase activity, acting on carbon-nitrogen (but not peptide) bonds, in cyclic amidines; is a deaminase activity
Child terms with annotated genes: tRNA-specific adenosine deaminase activity (3)
